procollagen-proline 3-dioxygenase activity
Macaca mulatta, Gene Ontology annotations

Catalysis of the reaction: procollagen L-proline + 2-oxoglutarate + O2 = procollagen trans-3-hydroxy-L-proline + succinate + CO2.

Identifier: GO:0019797
Parent terms: is a procollagen-proline dioxygenase activity; is a peptidyl-proline 3-dioxygenase activity
Aspect: molecular function
Evidence codes: IBA biological aspect of ancestor; IEA electronic annotation

Genes annotated directly (3):
- P3H1 (prolyl 3-hydroxylase 1): enables, IBA; IEA
- P3H3 (prolyl 3-hydroxylase 3): enables, IBA; IEA
- P3H2 (prolyl 3-hydroxylase 2): enables, IEA; IBA
